increased intestine iron level
Mus musculus, Mouse Genome Informatics, Mammalian Phenotype annotations of single-gene genotypes

increase in the amount of iron present in the large or small intestinal tissue

Identifier: MP:0020369
Synonyms: elevated intestinal iron level; increased intestinal iron level
Parent terms: is a abnormal intestine iron level; is a increased iron level

Genes whose perturbation gives this phenotype (4):
- Fbxl5 (F-box and leucine-rich repeat protein 5): Fbxl5<Gt(OST386421)Lex>/Fbxl5<+> PMID:23135277
- Gt(ROSA)26Sor (gene trap ROSA 26, Philippe Soriano): Gt(ROSA)26Sor<tm1.1(Aco1*)Mwh>/Gt(ROSA)26Sor<tm1.1(Aco1*)Mwh> PMID:23455710
- Heph (hephaestin): Heph<sla>/Heph<sla> PMID:10791995
- Ireb2 (iron responsive element binding protein 2): Ireb2<tm1Roua>/Ireb2<tm1Roua> PMID:11175792; Ireb2<tm1Mwh>/Ireb2<tm1Mwh> PMID:15956281; Ireb2<tm1.2Mwh>/Ireb2<tm1.2Mwh> PMID:16283625; 1 more
